Cortical amygdalar area, posterior part, medial zone, layer 2
Mus musculus, Enrichr library Allen Brain Atlas

Set type: genes expressed above or below the brain average in a brain structure
Resource: http://www.brain-map.org/

Up-regulated or higher (301):
Abcc6, Abcg2, Abhd16b, Abtb1, Acvr2a, Adamts13, Adcy4, Adcy5, Adcy6, Ahsg, Aire, Aldh18a1, Alkbh2, Amigo3, Angpt2, Apln, Aqp7, Arhgap17, Armc10, Armc7, Asb4, Asb6, Atp4a, Aurkb, Bcl9l,
Boll, Bub1, C11ORF65, C17ORF50, C19ORF25, C1ORF177, C3ORF14, Ca8, Capn9, Cav1, Ccdc137, Ccnb1, Ccny, Ccrl2, Cdc14b, Cdh13, Cdh4, Cdhr1, Cdrt4, Cer1, Cetn3, Chchd6, Chic2, Clca1, Cldn10,
Clec11a, Clspn, Cmbl, Cmpk1, Cmtm4, Col23a1, Col5a2, Col6a2, COMMD3-BMI1, Cops8, Cox16, Cpne2, Crb1, Crim1, Crlf2, Crtc2, Cspg4, Dach1, Dbnl, Dlg5, Crp, Dmwd, Dnajc16, Dok2, Dpm1,
Dppa2, E2f2, Edar, Edaradd, Efna1, Eif3b, Eif4enif1, Eml6, Entr1, Epha6, Eps8l3, Erc2, Ergic1, Erlin1, Erf, Fam89b, Fance, Fastkd5, Fcho2, Fcsk, Fem1a, Ffar2, Fhip1a, Filip1, Fjx1,
Fndc7, Foxo1, Ftcd, Fyco1, Fzd3, Gcc2, Glce, Glt8d2, Gmds, Gprc6a, Gps2, Grhl1, Grxcr2, Gsdma, Gsto2, Hand1, Haus4, Ppox, Hinfp, HIST1H2BI, Cpd, Hoxa9, Hs3st1, Hsd3b1, Htr2b,
Igf2bp1, Igsf3, Ikzf1, Il2rg, Ints4, Itgb8, Kcnc4, Kcne2, Kcne3, Kcne4, Kctd4, Kctd6, Kif15, Klk12, Klk5, Kng1, Kremen2, Lancl2, Lenep, Lhx2, Tgs1, Liph, Lipk, Lrrc42, Lrrc57,
Macc1, Mael, Mapkapk2, Marcksl1, Matn1, Meig1, Meltf, Mep1a, Mfsd6l, Mip, Mov10, Moxd1, Mpg, Mpo, Mpzl3, Msh3, Mtfp1, Mtmr10, Myo5b, Nans, Ndufv3, Nfu1, Nkain2, Nle1, Nlrp2,
Nmt2, Nol11, Nup43, Otulinl, P2ry12, Pak3, Paqr3, Pax9, Pcdhb14, Pde6a, Pdk1, Pdzk1, Per2, Pgm2l1, Phf23, Pip5k1b, Pkhd1, Pkia, Plac1, Plcz1, Plekha1, Plxnc1, Pnck, Pofut4, Poglut2,
Pold2, Popdc1, Pou2af1, Ppm1g, Ppp1r7, Prkab1, Prkcz, Proc, Proz, Ptger4, Ptpn1, Ptpn13, Pxn, Rab27a, Ralgps2, Rapgef4, Rassf1, Rassf8, Rbp3, Rcc1l, Rcl1, Rexo2, Rhbdf2, Ripor3, Rlbp1,
Rnf121, Rnpepl1, Rprm, Rspo3, Rtn4rl1, Rxrb, Saa1, Sdcbp2, Selenok, Serp2, Shmt1, Six1, Slc15a1, Slc16a14, Slc17a4, Slc22a1, Slc25a22, Slc25a35, Slc25a43, Slc30a3, Slc43a1, Slc44a3, Slc44a4, Slco4a1, Smoc1,
Smpd4, Smpdl3b, Sorbs2, Spem1, Ssr3, Sstr1, St14, Stc1, Stn1, Stx1a, Tada2a, Tap2, Tasp1, Tcl1, Tgfbr1, Thap1, Thbs3, Tm4sf4, Tmlhe, Tnfaip8l3, Trh, Trhr, Trim24, Trim25, Trim28,
Trmt5, Trpc7, Trpv1, Ttk, Ttc4, Twsg1, Unc119, Unc5d, Usp24, Usp42, Vdr, Vil1, Vps18, Wdr13, Wdr74, Wnt1, Wwp2, Xrcc6, Yipf5, Ypel1, Zbtb17, Zbtb35, Zfp263, ZNF226, ZNF362,
Zswim3

Down-regulated or lower (300):
Aatk, Abat, Abca2, Abca7, Abcd3, Ache, Acsf3, Acsl3, Acss2, Actg2, Actr1a, Acvrl1, Adamtsl3, Adipor2, Adprh, Aldh2, Aldoa, Alms1, Ankrd24, Ano10, Antkmt, Anxa5, Arfgef2, Arhgef10l, Arhgef15,
Aspa, Atg5, Atp13a5, Atp1a2, Atp1b3, Atp6v1g1, Bcl2l1, Bpgm, C14ORF166, C1galt1c1, C1ql4, C9ORF50, C9ORF69, Ca2, Cadps, Capn5, Ccm2, Cd248, Cd82, Cdh18, Cdh20, Chat, Chchd10, Chml, Ciz1,
Ckap5, Clasp2, Cldn11, Cldn5, Clic4, Ccr4, Cntn2, Col11a2, Col27a1, Copa, Cox5a, Cox7b, Cpeb2, Cryab, Csf1, Csrp1, Cst3, CTSV, CYP2F1, Dcaf8, Dcdc2a, Ddr1, Ddx19b, Dip2b, Dmac2l,
Dmap1, Dnajc11, Dnhd1, Dync1h1, Edil3, Edn1, Eif4a2, Emb, Eno2, Enpp2, Eogt, Ephb1, Erbb3, Ergic2, Esam, Fads6, FAM205A, Fau, Fbxo22, Fbxo3, Fgf1, Fgf18, Fgfr2, Fhod3, Fkbp4,
Flt3, Flywch2, Fnbp1, Fndc5, Frmd8, Fsd1, Fto, G6pdx, Gab1, Gatm, Ghitm, Gpank1, Gpm6a, Gpr37l1, Gprc5b, Gpx4, Grem1, Gtf2ird1, Gtpbp4, Hapln4, Hivep1, Hjv, Hsp90b1, Hspa8, Idh3b,
Idh3g, Il6st, Immt, Inpp5a, Inpp5f, Iqsec1, Iscu, Itfg2, Itpk1, Iws1, Jam3, Kat5, Kcnip4, Kcnj10, KIAA0930, Kif13a, Kif5a, Kifc3, Klc4, Klhdc8a, Klhl9, Klk6, Lamp1, Lgi3, Lgmn,
Lnpep, Lpar1, Lpin1, Lrrc10b, Lynx1, Lypla1, Map2k6, Map4k2, Mcam, Med21, Mid2, Mknk1, Mns1, Mobp, Mocs2, Mog, Mrps15, Msi1, Msx1, Mag, Nalcn, Nde1, Ndrg1, Drg1, Ndufa10, Ndufa12,
Ndufa6, Ndufab1, Ndufb5, Nefl, Nfasc, Nfatc2, Nfkb1, Nipal4, Npc1, Nr1i2, Nsfl1c, Nsg1, Nsmaf, Oat, Opalin, Optc, Osbpl9, Paqr5, Paqr8, Parvb, Pcdh10, Pcdhb11, Pcdhb15, Pcgf2, Pdia6,
Phactr4, Phb2, Phgdh, Phlpp1, Pi4k2a, Plaat1, Plbd2, Plcb4, Plcl1, Plekhg3, Plekhh1, Plp1, Plxnb3, Pnn, Pnpla6, Podxl2, Ppard, Ppp1r14a, Ppp1r3f, Pptc7, Mbp, Pkd1, Prom1, Psat1, Psmb1,
Pstpip2, Ptchd1, Ptgfrn, Qdpr, Rab31, Rad50, Rasa4, Rc3h1, Rgs5, Ring1, Rnf112, Rnf13, Rprd1b, RPS4Y1, Rragc, Rufy2, Scarb2, Scn1a, Selenop, Septin4, Sf3b2, Shcbp1, Sik3, Sirt2, Slc12a2,
Slc15a4, Slc25a39, Slc27a4, Slc28a3, Slc30a5, Slc35a5, Slc44a1, Slc7a10, Snx14, Sod1, Sparc, Sparcl1, Spesp1, Spop, St8sia1, Stip1, Sucla2, Suclg1, Sult4a1, Syt15, Syt3, Tagln3, Tchp, Tmem169, Tmem33,
Tmem41b, Tom1l2, Tpi1, Tpst1, Tpst2, Trim59, Trim66, Tsc22d3, Tspan17, Tspan2, Ttyh2, Tubb2b, Tubb4a, Ugt8a, Unc5b, Uqcr10, Urod, Vcl, Vwf, Wscd1, Zdhhc9, Zfp385a, Zfp689, ZNF23
